Organism: Caenorhabditis elegans
Source: Gene Ontology annotations
Aspect: molecular function
Evidence codes: IEA electronic annotation

Genes annotated directly (1):
- mes-2 (Histone-lysine N-methyltransferase mes-2): enables, IEA

GO term: histone H3K27 trimethyltransferase activity
Catalysis of the reaction: L-lysyl27-[histone H3] + 3 S-adenosyl-L-methionine = 3 H+ + N6,N6,N6-trimethyl-L-lysyl27-[histone H3] + 3 S-adenosyl-L-homocysteine. This reaction is the successive addition of three methyl groups to the unmethylated lysine residue at position 27 of histone H3, producing histone H3K27me3.
Identifier: GO:0140951
Synonyms: histone H3-K27 trimethylase activity; histone H3K27 mono/di/trimethylase activity; histone H3K27 trimethylase activity; histone lysine N-trimethyltransferase activity (H3-K27 specific)
Parent terms: is a histone H3K27 methyltransferase activity
